# thromboxane biosynthetic pathway

Organism: Rattus norvegicus
Source: Rat Genome Database Pathway Ontology annotations
Evidence codes: ISO sequence orthology

Those metabolic reactions involved in the synthesis of thromboxane - eicosanoid prostanoids essential for the homeostasis of the cardiovascular system.

Genes annotated directly (1):
- Tbxas1 (thromboxane A synthase 1): ISO PMID:22679221

Identifier: PW:0001533
Parent terms: is a thromboxane metabolic pathway; is a prostanoid biosynthetic pathway
